GO term: protein-N-terminal-alanine acetyltransferase activity
Species: Homo sapiens
Database: Gene Ontology annotations
Description: Catalysis of the reaction: acetyl-CoA + N-terminal L-alanyl-[protein] = CoA + H+ + N-terminal N(alpha)-acetyl-L-alanyl-[protein].
Identifier: GO:0008999
Synonyms: peptide-alanine-alpha-N-acetyltransferase activity
Parent terms: is a protein-N-terminal amino-acid acetyltransferase activity
Aspect: molecular function
Evidence codes: EXP inferred from experiment; IEA electronic annotation

Genes annotated directly (2):
- NAA11 (N-alpha-acetyltransferase 11, NatA catalytic subunit): enables, IEA
- NAA10 (N-alpha-acetyltransferase 10, NatA catalytic subunit): enables, EXP PMID:15496142; EXP PMID:19420222; EXP PMID:25489052; IEA
